GO term: angiogenesis
Species: Bos taurus
Database: Gene Ontology annotations
Description: Blood vessel formation when new vessels emerge from the proliferation of pre-existing blood vessels.
Identifier: GO:0001525
Synonyms: blood vessel formation from pre-existing blood vessels
Parent terms: is a anatomical structure formation involved in morphogenesis; part of blood vessel morphogenesis
Child terms with annotated genes: branching involved in blood vessel morphogenesis (5); sprouting angiogenesis (34); angiogenesis involved in wound healing (7); angiogenesis involved in coronary vascular morphogenesis (1); glomerular capillary formation (4)
Aspect: biological process
Evidence codes: IBA biological aspect of ancestor; IDA direct assay; IEA electronic annotation; ISS sequence or structural similarity

Genes annotated directly (11):
- ANG (angiogenin, ribonuclease, RNase A family, 5): involved in, IDA PMID:3064806; IBA
- C1GALT1 (core 1 synthase, glycoprotein-N-acetylgalactosamine 3-beta-galactosyltransferase 1): involved in, IEA; ISS
- MED1 (mediator complex subunit 1): involved in, ISS; IEA
- NRXN1 (neurexin 1): involved in, ISS
- NRXN3 (neurexin 3): involved in, ISS
- PDCL3 (phosducin like 3): involved in, IEA; IBA
- PROK2 (prokineticin 2): involved in, ISS (occurs in testis)
- SCG2 (secretogranin II): involved in, ISS; IBA; IEA
- TEK (TEK receptor tyrosine kinase): involved in, ISS; IBA; IEA
- TMEM201 (transmembrane protein 201): involved in, IBA; ISS
- XBP1 (X-box binding protein 1): involved in, ISS

Genes annotated directly: involved in, IEA (36):
- HOXA7 (homeobox A7)
- ACKR3 (atypical chemokine receptor 3)
- THY1 (Thy-1 cell surface antigen)
- NPPC (natriuretic peptide C)
- EDNRA (endothelin receptor type A)
- EPHB1 (EPH receptor B1)
- EPHB2 (EPH receptor B2)
- NRP2 (neuropilin 2)
- GNAI2 (G protein subunit alpha i2)
- EFNB2 (ephrin B2)
- HEY1 (hes related family bHLH transcription factor with YRPW motif 1)
- GDF2 (growth differentiation factor 2)
- BLOC1S6 (biogenesis of lysosomal organelles complex 1 subunit 6)
- LEP (leptin)
- NRP1 (neuropilin 1)
- NRCAM (neuronal cell adhesion molecule)
- MYH9 (myosin heavy chain 9)
- SLC31A1 (solute carrier family 31 member 1)
- HOXA3 (homeobox A3)
- NUCLEOLIN (nucleolin multifunctional protein)
- LOC512869 (ring finger protein 213-like)
- RAMP2 (receptor activity modifying protein 2)
- EIF2AK3 (eukaryotic translation initiation factor 2 alpha kinase 3)
- SIRT1 (sirtuin 1)
- NDNF (neuron derived neurotrophic factor)
- EDN2 (endothelin 2)
- GJA5 (gap junction protein alpha 5)
- PANK2 (pantothenate kinase 2)
- SAT1 (spermidine/spermine N1-acetyltransferase 1)
- YWHAZ (tyrosine 3-monooxygenase/tryptophan 5-monooxygenase activation protein zeta)
- LEPR (leptin receptor)
- ADGRG1 (adhesion G protein-coupled receptor G1)
- HOXB13 (homeobox B13)
- RASA1 (RAS p21 protein activator 1)
- EMCN (endomucin)
- PLXND1 (plexin D1)

Genes annotated directly: involved in, IBA (19):
PDGFA AMOT COL18A1 BCAM ITGAV PKNOX1 ANGPT2 ANGPT1 S1PR1 AGGF1 AMOTL2 MEIS3 MCAM ITGA5 PDGFRB AMOTL1 MEIS1 SOX17 EPHA2

Genes annotated directly: involved in, IBA; IEA (8):
CD93, MMRN2, ACVRL1, IGFBP7, GPR15, RASIP1, CALCRL, PTPRB

Further genes annotated to more specific terms (37):
ADIPOR2 AKT1 BMP4 CD34 CDH5 CLEC14A DLL1 E2F7 E2F8 EHD4 ENG FGF2 GATA2 GPLD1 GREM1 HPSE ITGB1BP1 JMJD6 KDR LOXL2 MIA3 NAXE NOTCH2 NRARP OTULIN
PGF PIK3R3 PRCP PTK2B RECK RSPO3 SEMA3E SRF TCF21 THBS1 VEGFA VEGFB
